deglutathionylation
Homo sapiens, Harmonizome dataset GeneRIF Biological Term Annotations

Set type: biological term
Association: gene-biological term associations from literature-supported statements describing functions of genes
Measurement: association by literature curation

Genes (7):
SRXN1, GLRX, IDH3B, FAS, GSTO1, PPIA, PRDX2
